Organism: Homo sapiens
Source: Enrichr library GeneSigDB
Set type: gene signatures transcribed from tables of published papers
Resource: https://pubmed.ncbi.nlm.nih.gov/22110038/

Genes (43):
- ABCC2 (ATP binding cassette subfamily C member 2)
- ACSM3 (acyl-CoA synthetase medium chain family member 3)
- AKAP9 (A-kinase anchoring protein 9)
- ANKMY2 (ankyrin repeat and MYND domain containing 2)
- BCLAF1 (BCL2 associated transcription factor 1)
- BST2 (bone marrow stromal cell antigen 2)
- CAPZB (capping actin protein of muscle Z-line subunit beta)
- CASP3 (caspase 3)
- CD74 (CD74 molecule)
- COL4A5 (collagen type IV alpha 5 chain)
- DST (dystonin)
- FOXC1 (forkhead box C1)
- FTO (FTO alpha-ketoglutarate dependent dioxygenase)
- GNPDA1 (glucosamine-6-phosphate deaminase 1)
- GPC4 (glypican 4)
- GPX1 (glutathione peroxidase 1)
- GSE1 (Gse1 coiled-coil protein)
- HLA-DMA (major histocompatibility complex, class II, DM alpha)
- HLA-DMB (major histocompatibility complex, class II, DM beta)
- HLA-DPA1 (major histocompatibility complex, class II, DP alpha 1)
- HLA-DPB1 (major histocompatibility complex, class II, DP beta 1)
- HLA-DQB1 (major histocompatibility complex, class II, DQ beta 1)
- HLA-DRA (major histocompatibility complex, class II, DR alpha)
- HLA-DRB4 (major histocompatibility complex, class II, DR beta 4)
- IL12A (interleukin 12A)
- IRX5 (iroquois homeobox 5)
- KDM5B (lysine demethylase 5B)
- LTBP1 (latent transforming growth factor beta binding protein 1)
- MARCHF6 (membrane associated ring-CH-type finger 6)
- MEIS1 (Meis homeobox 1)
- MYCN (MYCN proto-oncogene, bHLH transcription factor)
- PARP2 (poly(ADP-ribose) polymerase 2)
- PTGER3 (prostaglandin E receptor 3)
- RAB31 (RAB31, member RAS oncogene family)
- RASGRP3 (RAS guanyl releasing protein 3)
- RHOBTB1 (Rho related BTB domain containing 1)
- RYK (receptor like tyrosine kinase)
- SERPINB6 (serpin family B member 6)
- SLC12A2 (solute carrier family 12 member 2)
- SMC4 (structural maintenance of chromosomes 4)
- USP24 (ubiquitin specific peptidase 24)
- WT1 (WT1 transcription factor)
- ZNF43 (zinc finger protein 43)

Set: 16597596-TableS1-1
Study: PMID:16597596
